CDKL5 (cyclin dependent kinase like 5)
Homo sapiens, KEA3, STRING.bind library

Content: physical partners from STRING

Interacting proteins (7):
DNMT1, LRRC4C, MECP2, PRKG2, RTL1, SHTN1, SPTAN1
